ACE INHIBITOR
Homo sapiens, DGIdb

Targets (7):
- SLC2A4 (solute carrier family 2 member 4): NCI
- FASLG (Fas ligand): NCI
- APOE (apolipoprotein E): NCI
- CCN2 (cellular communication network factor 2): NCI
- MAPK8 (mitogen-activated protein kinase 8): NCI
- CXCL8 (C-X-C motif chemokine ligand 8): NCI
- CAST (calpastatin): NCI
